microRNA set: Development of pulmonary dendritic cells and macrophage subsets
Species: Homo sapiens
Database: miEAA, miRPathDB WikiPathways mature

microRNAs (3):
hsa-miR-203a-3p hsa-miR-155-5p hsa-miR-125a-5p
